SP in midlateral extrastriate cortex (area 19)
Homo sapiens, Harmonizome dataset Allen Brain Atlas Prenatal Human Brain Tissue Gene Expression Profiles

Set type: tissue
Association: gene-tissue associations by differential expression of gene across tissues
Measurement: gene expression by microarray

High expression (515):
CBLL2, CDH3, S100G, ASB15, TAS2R45, YWHAH-AS1, FBXO38, TLE4, PGK2, KLK2, NMT2, KLHL29, ZKSCAN3, ZBTB9, TMEM185B, TGM7, SGTA, COX7A1, CD164L2, DEFB135, GPR63, ZMYND8, OR9G4, BMP15, NOTUM,
RPRML, SUFU, CLDN23, GPR37, FBXL17, GALNT13, FBXO10, GRIK3, PPP1R1B, CBS, SPOP, CCSAP, TTTY22, TP53I11, OR4C15, HNRNPH2, SLC24A2, KRT32, PLAUR, OSBPL10, SORCS1, PLEKHH2, FAM3C, OR5B17, MAFF,
KRT14, HAS3, CIDEA, TLX2, ZNF319, NXPH3, MEN1, AGAP1, LRRC37B, B3GNT2, TPP2, HTR2B, OCA2, OR52E2, ZDHHC22, ISX, PLA2G2A, NUAK1, TEX55, USP6NL, LOC100286895, ANKRD33B, PIEZO2, TMEM94, PELI1,
LOC619427, MTMR3, GLYATL3, RAP2A, KRTAP5-6, SIK1, IDO2, TMPRSS13, GRM3, NLGN1, PLCL2, ASPH, TEX2, TMEM178A, PRSS55, KCND1, HSPC081, DOCK4, PDZD2, FAM221B, MMP7, NUDC, RHBDL1, IL36G, ZBTB45,
OSBPL6, WNT7B, CLEC4D, TSPAN1, SOCS6, CABP1, OR4D10, KRTAP10-8, OR3A2, ADAM7, WDR17, CFAP73, ABCA2, KLHL32, ZNF485, SCAP, PANX3, ZNF808, UBXN7, DOT1L, OR2L8, TMEM179, HID1, SYT6, ARMH4,
SH3GL1, ASB18, APOL1, ZNF777, LOC727983, C3orf49, ADRA2A, KCNK1, KRTAP26-1, PDE6G, TOP3B, SLAMF8, ZNF780A, ACSM2A, CCDC87, NPTX1, STARD13, IARS1, KRTAP5-11, MMP1, GUCA1A, IQUB, OR5M3, RHO, UBE2QL1,
LARP4B, RNF215, LOC284825, PA2G4, ARL17A, FGF18, NFIC, TSKU, CHGA, DAP, PRICKLE1, SLC6A18, ANKRD17, ADTRP, CT47A11, ITSN1, STT3B, TRPM3, RCAN1, HOXC6, ZBTB49, MYOM2, TTC9B, CACNG3, ST6GAL1,
FKBP5, OR2Z1, SEMA4A, SMURF1, IL4R, PCDH15, FYTTD1, KRTAP10-11, CHRND, NPAS2, SEMA3E, MS4A3, NCF1C, OPN5, TERF2, SLC35G1, SGMS1, WFDC12, MGLL, UNC13C, KCTD12, ELFN2, GPRIN3, BAG5, UBR3,
ZNF341, PPM1B, ZNF385A, ATP2B2, PLK2, FABP12, ARHGAP42, ABCB1, OR10A2, CTNND2, ST18, HOXC4, ATP6V1B2, KCNF1, RBBP7, PSME3, APOBEC4, BACE2, IVNS1ABP, PEX3, SRP14P1, ARHGEF15, EPB41L4A, BICD1, C17orf107,
KDM6A, HSPA5, BTBD1, TCEANC, LRCH1, ATP2C2, MYOZ2, AFG3L2, AFDN, ETV6, TAF1D, FANCL, MARCHF4, FAM181B, CRYM, MAP4K3, TSPAN18, GARIN2, THUMPD1, H2AJ, LRRC15, RGS7, CMTM8, PHGR1, LOC441528,
PRY2, AUNIP, MFSD6, GAS7, SF3A2, NECAP1, TAF5, ATRNL1, OXSR1, LINC00938, CSNK1D, GRIN2B, BCAR3, SLC6A19, UBTFL1, DIRC1, ARGLU1, KRTAP10-1, FAM168B, SLIT1, ARFGAP3, GARNL3, DPP4, DNAJA3, SLITRK5,
ENOPH1, MYPOP, RYR3, NCEH1, MICAL2, LRRC4, HPS4, SMCO4, MRPL40, E2F4, IGFL3, MGAT1, ZNF749, LOC387820, FBXW7, KDR, SWSAP1, LDAF1, PRR34, APPL1, EXOSC7, PRPF6, KIAA1217, RBPJP6, GGNBP2,
KBTBD7, TNNC1, KLHL23, OSBPL3, STAMBPL1, LMO3, ASTN2, SUN3, CLSTN1, DKK1, KRTAP21-1, MEIOC, MARK1, SCARB1, GPR132, VRK2, CHD8, ZC3H18, NGEF, UNC50, POLR2B, MYL4, FIMP1, ZNF230, LAP3,
NPR3, AP1G2, ADAMTS6, HS3ST4, DPP10, SCP2D1, IL10RB, KLHL1, STAC2, COL16A1, TBC1D8, FBH1, PNMT, TAAR5, KCNB2, HOXD11, SSBP3, TRIM23, IL17RE, ADD1, GTF3C4, AXIN2, CHD3, EPHA8, RPTOR,
RNF125, KCNA6, MADD, CLEC10A, NEXMIF, NOAZFP, KIF1A, OR5T2, TM2D2, RBL2, LINC00663, PSMD6, ACBD6, DDX5, THRSP, LLGL1, TMEM43, DPY19L2, OR11H1, MINPP1, TAS2R4, PNLDC1, OR5C1, ANKLE2, FHIP2B,
BCL11A, AGTR1, GTF2IRD1, CTF1, INSR, GAGE6, FAM171B, KRABD3, WRNIP1, UBE2B, B3GNT6, LOC100129291, CPVL, LSM11, PCGF2, RASGRF2, SKIDA1, PITPNB, LINC01559, CD1B, BPNT2, OR5D14, RTN3, ARSK, TMEM171,
POU6F2, SPATA2, SF3B2, MAPT-AS1, HNRNPA2B1, LOC647030, DOCK3, C10orf88, NRSN1, PLXNA2, XPR1, UBTF, TSSC4, SOS2, RHOT1, LINC00319, TAS2R14, SLC18A1, DLK2, RNF183, DCAF10, TTC9, LILRB5, MYRFL, RBM26,
COIL, USP26, SLC52A1, SON, TSSK1B, ZFPM2, WFDC21P, FAM153B, GALR2, KAZN, BRPF3, ASB11, PRKCE, ADAMTS17, EPHA2, PTPN23, PALM2AKAP2, KRTAP13-1, LOC400750, CCDC82, GNAL, ANKS1B, ABCA8, KIT, ART3,
PARVB, CHL1, TACC2, SCAF1, SLC38A1, ITGB3, NLRC3, ADAM30, ATXN10, IL18BP, ZC4H2, CXCL13, BLMH, KBTBD6, PZP, AFF3, TMEM106B, NAIF1, PALS2, MUC21, CYP26A1, FZD7, GLB1L2, MLIP, YY1,
AVPR1A, EIF4E3, DGAT2L6, FCRL3, DLC1, CACNA2D4, RGS6, CPLX3, STARD5, POTEE, ABHD17B, ARHGAP1, CRY1, PTPN4, SLC9A3, SRSF4, YY1P2, NDRG1, CAPRIN1, THTPA, STAP1, SLC17A7, TNP1, PAPOLG, C10orf71,
KCNJ12, CACNA1F, OR1J4, ABRACL, PPP3CA, VNN2, GTF2A1, SEMA3A, RBSN, TTLL12, SLC31A2, LTN1, SLTM, IHO1, ESR1

Low expression (351):
CHIT1, ATP5PF, OR7D4, UQCRQ, RARB, FLNC, IZUMO4, MAPK4, C1orf122, STK39, LBX2, TMEM184C, SYAP1, C1orf198, GK3, TMSB15B, DPH3, MYL6, ASXL2, LOC729973, RHOQP3, DSG2, NOTCH4, ANKRD19P, CFAP43,
UEVLD, DHTKD1, TMEM263, NABP2, VWA3A, RPS19BP1, ATP2A3, CDK14, PRRG2, CFAP119, OR51M1, FLRT3, COX7B, NOP10, CFL2, MRPL47, ETV7, ULK2, ADIRF, NUDT22, CYSTM1, SLIRP, PSTPIP2, RELB, MRPS31,
GLRX3, PIGW, MRPS18C, SPRING1, DNAJC4, LDB3, LSM12, STK32A, ATG10, HAPLN2, RNF181, DNAJB8, SLC6A10PB, VSTM4, OR6C65, R3HDML, FBXL8, ATP5F1E, RAB5B, IMPACT, ANXA2P1, SAMD3, PLEKHA7, SEPHS1P4, ANG,
SNCAIP, UBE2F, TXNRD3, ARID5B, IVD, CIMIP2B, OR6C76, NPTXR, PEBP4, PIAS3, TPGS2, ARL4C, NAG18, FKBPL, ZNF613, HSBP1, LRRC8E, CPNE9, USP24, AEN, CYB5A, C2orf76, PCSK6, HINT1, PSKH1,
GGT6, TPTE2P6, NAT8B, POLR1F, CHRFAM7A, NDNF, TRMT112, BORA, VEGFB, FASTK, SLC4A11, AJM1, ABCB8, TMEM47, TOM1L1, HDDC2, OR4K1, MS4A6E, MYL9, DHRS11, DENND1A, LOC100272217, PRDM9, SRP14, WNT10A,
FOLH1, TMA7, IL26, ZNF568, PJVK, DYNLT1, SLC24A3, CASR, YME1L1, ODR4, NDUFB7, OFD1, LCTL, RHOXF2B, SERPINB3, ITPKC, ZNF425, ING3, LINC00421, DRC12, EEIG1, MYOT, POLR2J4, POLR2J, SEC61B,
H2AB1, ORAI3, GZF1, PTPN21, AKAP19, SMYD2, LY6G6F, TJAP1, SLC15A2, RSPH1, CHRNA6, TRAF5, TARS1, PRMT6, PDE8A, LOC100134173, POU2F1, TMEM63A, CLYBL, GSTK1, TXNDC17, MCEE, FUT8-AS1, KCNK5, SFRP2,
CITED1, RSAD2, HIPK4, EFEMP1, PRDX4, KLF9, TEAD2, MTHFD2L, AP1S2, TNFRSF11A, AP3S2, KGD4, ZFAND4, CLCN2, PTK2B, MRPL36, CARD19, LINC01599, CYP1A1, TCP11L2, LIMD1, TYK2, ZBTB8B, COQ5, LDAH,
WBP1, VARS2, RTL1, IGHG2, HYDIN, COX5B, COPS9, SEC22B, IRAK1BP1, TNNT3, VPS13B, PTH2R, ZHX2, ZDHHC4, LTK, RIPPLY3, ARHGAP36, LOC285074, FAM120C, SLCO1B1, PEX10, SLC25A3, MFAP4, AP3B1, FBN1,
SERF2, SRMS, RMDN1, TSKS, SPMIP4, MELTF, MFF, JHY, NRN1L, MME, KIAA1958, PFDN6, FANCF, RANBP10, FKTN, BMX, PSMA6, SLCO1B7, GJB6, TMSB15A, SPTSSA, BBIP1, LOC100289350, HAP1, TMEM147,
TDO2, TMEM42, RASEF, DPH3P1, CLEC4E, TIMM8B, SEC14L1, MAPK10, EIF4G2, MARCKS, TRIM41, MRPS15, RGPD8, ARHGAP17, CCDC190, ALG14, PCARE, ANO5, PTX4, C8G, GPSM2, ONECUT2, KLK11, ROMO1, DNAJC21,
ATP5MK, FOLH1B, STEAP1, PARP3, PGK1, ROBO3, MRPS22, H4C3, NALCN, ATG4A, BRICD5, ATP6V1G1, KLF16, BORCS8, BMPR1B, EMC6, BSND, SYTL1, SLC25A2, CXXC4, VSX1, ZNF516, BMAL1, AMT, ABCF1,
PNP, EPDR1, PYGM, TMEM165, GPR52, MAGI3, MLH1, IL38, STAP2, MRO, CCT2, CASTOR1, STRA13, DSTYK, PCBD2, COL17A1, PIGC, RORA, PLPP1, DNAAF1, GRAP2, PHYH, ATF6, TFE3, PHF1,
LOC100288860, CLEC11A, S100A2, HOXC11, GM2A, MTRF1L, IAH1, HRH3, ABCC5, AKT1S1, KITLG, APBB2, PILRA, CDK3, OR2T27, UBE2L3, VPS4B, ISCA2, PLGLB2, CYP2C8, PARPBP, SGCD, TP53TG1, LRRIQ3, SOX9,
ANKRD29
